maltose catabolic process (GO:0000025)
Homo sapiens, miEAA, GO Annotations indirect mature

microRNAs (14):
hsa-miR-1203, hsa-miR-20b-3p, hsa-miR-2114-5p, hsa-miR-3929, hsa-miR-4478, hsa-miR-4750-5p, hsa-miR-485-5p, hsa-miR-5588-3p, hsa-miR-5690, hsa-miR-6499-5p, hsa-miR-665, hsa-miR-6720-3p, hsa-miR-6884-5p, hsa-miR-7977
